Organism: Candidozyma auris
Source: Gene Ontology annotations
Aspect: biological process
Evidence codes: IEA electronic annotation

Genes annotated directly (1):
- B9J08_002403: acts upstream of or within, IEA

GO term: microtubule nucleation by spindle pole body
The 'de novo' formation of a microtubule, mediated by the spindle pole body.
Identifier: GO:0051417
Synonyms: microtubule nucleation by SPB; SPB-mediated microtubule nucleation; spindle pole body-mediated microtubule nucleation
Parent terms: is a microtubule nucleation by microtubule organizing center
